Organism: Mus musculus
Source: Enrichr library Allen Brain Atlas
Set type: genes expressed above or below the brain average in a brain structure
Resource: http://www.brain-map.org/

Up-regulated or higher (301):
Abra, Acap1, Ccr9, Adap1, Agmat, Amz1, Ankrd61, Anks3, Ap1ar, Arhgef5, Arl5c, Arpp19, Aspscr1, Atoh8, Avpr1a, Banp, Bmp1, Brf1, Bsnd, C15ORF52, C15ORF61, C19ORF67, C1QTNF9B, C2ORF69, C4ORF26,
C7ORF25, C7ORF49, C9ORF40, Ca5a, Cables1, Cabp5, Cadm2, Capn5, Catsperb, Cav2, Cblb, Ccdc86, Ccin, Ccng2, Ccnt1, Cd19, Cdc14a, Cdca3, Cdca4, Cdh26, Celf5, CES3, Chka, Chrm3, Chrnd,
Cibar1, Clcnkb, CLEC18B, Cnih2, Cnr2, Coch, Creb3l4, Cstf3, Ctu1, CXORF66, Cyld, Cyp24a1, Dars2, Ddn, Dennd4c, Dlg5, Dlgap2, Dlgap3, Dmbt1, Dolpp1, Dpep3, Drc10, Dtwd1, Dusp18, Dut,
Dynlt4, Egln1, Eps8l1, Eps8l3, Epsti1, Exoc8, Ext2, Extl1, F10, F7, Fam124a, Fbxl19, Fcf1, Fmo5, Foxk1, Fuz, G2e3, Gadd45a, Gatad2b, Gca, Gipc1, Gipr, Glis1, Got1l1, Gp6,
Gpr135, Gpr20, Grin2a, Gsc2, Gsdma, Hebp2, Herc3, Hlx, Hnrnpul2, Hoxb3, Hpgds, Hs6st3, Hspa1l, Ifne, Igfn1, Igsf5, Il13, Il1rapl2, Il20ra, Intu, Itgb7, Itpa, Jmjd4, Kcnb1, Rbp2,
Kdm5c, KIAA0101, Klf10, Klhl2, Krt20, Krt24, Krt36, Krt82, Lcn12, Letm2, Lgals12, Lrrc41, Lrrc4c, Lrwd1, Lsm6, Lta, Mad2l2, Man2a2, Map3k10, Mapk4, Micos10, Mllt3, Mgat2, Mpv17l, Mrgprx2,
Msl2, Mybph, Myo1b, Myo3b, Ncapd2, Ndrg3, Nfkbil1, Nr2f6, Nudt5, Nudt6, Nxn, Ogg1, Omd, Or11h6, Or51f2, Or5i1, Ostm1, Otud7b, P2rx1, Padi4, Pak6, Pck2, Pcsk9, Pde7b, Pde8b,
Pdgfd, Phf8, Phospho2, Pkdrej, Pla2g3, Pla2g4b, Poll, Ppfibp2, Ppie, Ppp1r37, Ppp1r3c, Ppp1r3f, Prokr1, Prox2, Prr9, Prrx1, Psmb10, Psmb3, Ptges2, Ptpn13, Qtrt1, Rab6a, Rasal3, Rassf3, Rbbp4,
Rbm7, Rhbdf1, Rilpl2, Rnf144a, Rnf146, Rnf213, Rptn, Sack1g, Samd4b, Scarf2, Sec22a, Selenok, SERHL2, Sesn2, Sgsm3, Sh3pxd2a, Shc2, Slc16a5, Slc25a46, Slc39a1, Smad3, Smarcc2, Smc4, Smndc1, Snai1,
Snn, Snw1, Snx9, Spp2, Spry2, Srl, Srpk2, Ssr4, Stap1, Stard3, Stard8, Sync, Synpo2l, Taf3, Tal2, Tbc1d19, Tcof1, TCTE3, Tctn2, Tdg, Tecpr2, Tent5b, Tg, Tgm4, Tinagl1,
Tlcd3a, Tlnrd1, Tlr5, Tmbim4, Tmc6, Tmcc2, Tmed6, Tmem177, Tmem86a, Tnfaip8l2, Tnfrsf13c, Tnfrsf19, Tnnt3, Tomm22, Tram1l1, Trem2, Tril, Trim11, Trpm6, Trpm8, Tspan15, Tspan17, Ttll11, Txnl4b, Tyrp1,
Ube2g1, Ube2r2, Ubl4a, Uevld, Ugt2a1, Unc45a, Usp43, Utp25, Vapa, Vasn, Vgll4, Blm, Wrap53, Xpo5, Ywhah, Ywhaz, Zbtb45, Zfp239, Zfp277, Zfp407, Zfp628, Zfp750, Zfp830, ZNF280B, ZNF334,
ZNF446

Down-regulated or lower (300):
Lag3, Gcn1, Slc7a5, Arhgef1, Dnaja3, Fez1, Slc25a3, Pfkm, Ndrg2, Limk2, Pex6, Rpl14, Mus81, Unc93a, Habp4, Dip2a, Tnfrsf21, Tspan7, Rhpn2, Hdac5, Rpl37a, Phf14, Brms1l, Nherf2, Slc30a9,
Bex1, Rpsa, Bmal2, Pabpc1, Fam162a, Ctsd, Rpl4, Crtc3, Rps24, Pacs2, Cpe, Txndc11, Rasgrf1, Huwe1, Phb2, Dnajc11, Mad1l1, Mapre3, Hdgf, Dusp11, Tcf25, Ola1, Adcyap1r1, S100a16, Smarcd3,
Trim26, Trip4, Slc25a5, Tle5, Rbm4, Idh3a, Atp13a5, Usp40, Akt1, Atp6ap2, Picalm, Gprc5b, Opn4, Vps29, Uso1, Prepl, Coro1c, Dnajc24, Hoxa5, Dpp6, Rps11, Abhd14b, Jun, Slc19a1, Paip2b,
Snap47, Mns1, Itsn1, Tmem184b, Brd8, Atp1b3, Snx14, Myh11, Uqcrc2, Rps2, Rassf2, Ankrd10, Il18rap, Arpc4, Rnd3, Gstz1, Glyr1, Rasa1, Sez6l2, Pafah1b1, Dlat, Tmem14c, Dennd5a, App, Myl6,
Tppp3, Tifab, Rgs7, Ppp2r5b, Wdfy3, Rpl6, Ube2j1, Pllp, mt-Nd3, Cntfr, Rpl19, Slc12a3, Lonp2, Kctd9, Neu4, Qki, Sox10, Myh14, Dnajc18, Gprasp1, Junb, Hnrnpd, Ppp2r1a, Hdac2, Flywch1,
Ubash3a, Rpl7a, Sh3pxd2b, Qdpr, Tmem242, Psmc2, Oaz1, Mpdu1, Phlda1, Daam2, Ncs1, Tmem39a, Nap1l5, Gmfb, Gjb2, Bend5, Nap1l2, Fam114a2, Bcan, Cenpf, C5ORF51, Gys2, Prkn, Tmod2, Pik3c2b,
Scyl1, Bckdhb, Glul, Sucla2, Apbb1, AW554918, Ap2a1, Wbp2, Uckl1, Foxa2, Vdac1, Uqcrc1, Ctbp1, Drg1, Atp6v0b, Psmb11, Mcph1, Pitx2, Pes1, Eif5, Nae1, Grina, Irak1, Selenop, Ggn,
Chga, Htt, Slc25a12, Polr2m, Mpst, Slc2a1, Pnrc1, Aatk, Cxcr4, Serinc3, Ndufv2, Ntf5, Eif4a1, Rpl8, Mrpl20, Fasn, Gabarap, Cramp1, Ech1, Galnt17, Tars2, Chrna1, Gclc, P3h4, Lmo4,
Naa15, Unkl, Lpcat3, Hnrnpc, Gpr137, Pdgfrb, Pcp4, Fxn, Cd248, Wnt8a, Ndufaf1, Tmbim1, Tspan2, Endod1, Sdha, Rbm6, Ghitm, Syt13, Hcn4, Bicra, Gars1, Odf2l, Sptlc1, Acsl5, Gltp,
Rabac1, Ube2l3, Gstp1, Tmem163, Aasdhppt, Mybl1, Stx12, Mrps15, Ndufv3, Trmt2a, Vps37a, Bcl2l1, Aire, Tsc22d1, Nfyc, Arl8a, Id3, Socs5, Atxn2l, Rbm14, Ints1, Fgf9, Hint3, Slc27a4, Pwwp3a,
Vps53, Cope, Arhgap21, Mybbp1a, Iqcf1, Abcb10, Slfn5, Tmem234, Stmn3, Stoml2, Tdrd1, Nfasc, Bcat1, Skp1, Cd99l2, Tspan3, Fank1, C1ORF198, Sec61g, Usp9x, Grk2, Lrrc45, Sema6d, Atp6v1e1, Ms4a3,
Ogdh, Atp1b1, Atp5pb, Eef1a2, Arrdc3, Fkbp6, Slc25a17, Gdi2, Bsg, Vdac3, Atn1, Timm22, Ngdn, Trim24, Mrps7, Snrpn, Tpst1, Hdac11, Tecr, Zfp598, Dbndd2, Chchd2, Olig1, Cd81, Naca

Gene list: Primary somatosensory area, mouth, layer 1
